Organism: Homo sapiens
Source: KEA3, mentha library
Content: binding partners from mentha

Interacting proteins (22):
- ARRB1 (arrestin beta 1)
- CDC37 (cell division cycle 37, HSP90 cochaperone)
- CYLD (CYLD lysine 63 deubiquitinase)
- EIF4A3 (eukaryotic translation initiation factor 4A3)
- FBXO6 (F-box protein 6)
- H3C12 (H3 clustered histone 12)
- HSP90AA1 (heat shock protein 90 alpha family class A member 1)
- HSP90AB1 (heat shock protein 90 alpha family class B member 1)
- KRT31 (keratin 31)
- LUZP4 (leucine zipper protein 4)
- MAGOH (mago homolog, exon junction complex subunit)
- MOB1A (MOB kinase activator 1A)
- MOB1B (MOB kinase activator 1B)
- MOB2 (MOB kinase activator 2)
- PAN2 (poly(A) specific ribonuclease subunit PAN2)
- PRPH (peripherin)
- PRSS1 (serine protease 1)
- RC3H1 (ring finger and CCCH-type domains 1)
- SKI (SKI proto-oncogene)
- SLC25A25 (solute carrier family 25 member 25)
- SMURF1 (SMAD specific E3 ubiquitin protein ligase 1)
- YWHAB (tyrosine 3-monooxygenase/tryptophan 5-monooxygenase activation protein beta)

Kinase: STK38L (serine/threonine kinase 38 like)
